B cell, Colorectum, Colorectal Cancer
Homo sapiens, CellMarker 2.0

Cell Ontology: CL:0000236
Papers: Immune overdrive signature in colorectal tumor subset predicts poor clinical outcome. The Journal of clinical investigation 2019 (PMID 31524634) | Overexpression of transposable elements is associated with immune evasion and poor outcome in colorectal cancer. European journal of cancer (Oxford, England : 1990) 2021 (PMID 34492588) | Integrating single-cell datasets with ambiguous batch information by incorporating molecular network features. Briefings in bioinformatics 2021 (PMID 34553223)
Tissue: Colorectum
Condition: Colorectal Cancer

Marker genes (6):
- CD19 (CD19 molecule): experiment (PMID 34553223); review (PMID 31524634)
- CD37 (CD37 molecule): experiment (PMID 34553223)
- CD79A (CD79a molecule): experiment (PMID 34492588, 34553223)
- JCHAIN (joining chain of multimeric IgA and IgM): experiment (PMID 34553223)
- MS4A1 (membrane spanning 4-domains A1): experiment (PMID 34553223); review (PMID 31524634)
- VPREB3 (V-set pre-B cell surrogate light chain 3): experiment (PMID 34553223)
